Signaling by NOTCH2
Homo sapiens, miEAA, miRPathDB Reactome mature

microRNAs (12):
- hsa-miR-6716-5p
- hsa-miR-200c-3p
- hsa-miR-651-3p
- hsa-miR-200b-3p
- hsa-miR-653-5p
- hsa-miR-499a-3p
- hsa-miR-205-5p
- hsa-miR-320b
- hsa-miR-9-3p
- hsa-miR-499b-3p
- hsa-miR-182-5p
- hsa-miR-130a-3p
